# uracil binding

Organism: Macaca mulatta
Source: Gene Ontology annotations
Aspect: molecular function
Evidence codes: IBA biological aspect of ancestor

Binding to uracil.

Genes annotated directly (1):
- DPYD (dihydropyrimidine dehydrogenase): enables, IBA

Identifier: GO:0002058
Parent terms: is a pyrimidine nucleobase binding
